Organism: Candida parapsilosis CDC317
Source: Gene Ontology annotations
Aspect: cellular component
Evidence codes: IEA electronic annotation

Genes annotated directly (1):
- TEN1 (Ten1p): part of, IEA

GO term: CST complex
A complex formed by the association of Cdc13 (CTC1 in mammals) with Stn1 in yeast (OBFC1 in mammals) and Ten1 protein (also TEN1 in mammals) with single-stranded telomeric DNA. The CST complex plays a role in telomere protection.
Identifier: GO:1990879
Parent terms: is a nuclear telomere cap complex
